# urate oxidase activity

Organism: Xenopus tropicalis
Source: Gene Ontology annotations
Aspect: molecular function
Evidence codes: IBA biological aspect of ancestor; IEA electronic annotation

Catalysis of the reaction: urate + O2 + H2O = 5-hydroxyisourate + H2O2.

Genes annotated directly (1):
- uox (urate oxidase): enables, IEA; IBA

Identifier: GO:0004846
Parent terms: is a oxidoreductase activity, acting on other nitrogenous compounds as donors, oxygen as acceptor
